Organism: Homo sapiens
Source: DISEASES (Jensen lab), knowledge channel; confidence from 1 to 5

Genes annotated directly: confidence 4, UniProtKB-KW (66):
- ADCY3 (adenylate cyclase 3)
- ADIPOQ (adiponectin, C1Q and collagen domain containing)
- ADRB3 (adrenoceptor beta 3)
- AFF4 (ALF transcription elongation factor 4)
- AGRP (agouti related neuropeptide)
- ALMS1 (ALMS1 centrosome and basal body associated protein)
- ARL6 (ARF like GTPase 6)
- ASIP (agouti signaling protein)
- BBIP1 (BBSome interacting protein 1)
- BBS1 (Bardet-Biedl syndrome 1)
- BBS10 (Bardet-Biedl syndrome 10)
- BBS12 (Bardet-Biedl syndrome 12)
- BBS2 (Bardet-Biedl syndrome 2)
- BBS4 (Bardet-Biedl syndrome 4)
- BBS5 (Bardet-Biedl syndrome 5)
- BBS7 (Bardet-Biedl syndrome 7)
- BBS9 (Bardet-Biedl syndrome 9)
- CARTPT (CART prepropeptide)
- CCDC28B (coiled-coil domain containing 28B)
- CELA2A (chymotrypsin like elastase 2A)
- CEP19 (centrosomal protein 19)
- CEP290 (centrosomal protein 290)
- CFAP418 (cilia and flagella associated protein 418)
- CNR1 (cannabinoid receptor 1)
- CPE (carboxypeptidase E)
- DYRK1B (dual specificity tyrosine phosphorylation regulated kinase 1B)
- EIF2S3 (eukaryotic translation initiation factor 2 subunit gamma)
- ENPP1 (ectonucleotide pyrophosphatase/phosphodiesterase 1)
- ENPP2 (ectonucleotide pyrophosphatase/phosphodiesterase 2)
- FTO (FTO alpha-ketoglutarate dependent dioxygenase)
- GNAS (GNAS complex locus)
- HDAC8 (histone deacetylase 8)
- IFT172 (intraflagellar transport 172)
- IFT27 (intraflagellar transport 27)
- IFT74 (intraflagellar transport 74)
- INPP5E (inositol polyphosphate-5-phosphatase E)
- KIDINS220 (kinase D interacting substrate 220)
- KIF7 (kinesin family member 7)
- LAS1L (LAS1 like ribosome biogenesis factor)
- LEP (leptin)
- LEPR (leptin receptor)
- LIPE (lipase E, hormone sensitive type)
- LZTFL1 (leucine zipper transcription factor like 1)
- MAGEL2 (MAGE family member L2)
- MC4R (melanocortin 4 receptor)
- MKKS (MKKS centrosomal shuttling protein)
- MKS1 (MKS transition zone complex subunit 1)
- MRAP2 (melanocortin 2 receptor accessory protein 2)
- NR0B2 (nuclear receptor subfamily 0 group B member 2)
- NTRK2 (neurotrophic receptor tyrosine kinase 2)
- PCSK1 (proprotein convertase subtilisin/kexin type 1)
- PNPLA3 (patatin like domain 3, 1-acylglycerol-3-phosphate O-acyltransferase)
- POMC (proopiomelanocortin)
- PPARG (peroxisome proliferator activated receptor gamma)
- RETN (resistin)
- SDCCAG8 (SHH signaling and ciliogenesis regulator SDCCAG8)
- SLC6A14 (solute carrier family 6 member 14)
- TMEM67 (transmembrane protein 67)
- TRIM32 (tripartite motif containing 32)
- TTC21B (tetratricopeptide repeat domain 21B)
- TTC8 (tetratricopeptide repeat domain 8)
- TUB (TUB bipartite transcription factor)
- UCP1 (uncoupling protein 1)
- UCP3 (uncoupling protein 3)
- VPS13B (vacuolar protein sorting 13 homolog B)
- WDPCP (WD repeat containing planar cell polarity effector)

Term: ICD10:E6
